# GTF2B (general transcription factor IIB)

Organism: Homo sapiens
Source: ChEA3 tissue library, liver
Content: genes co-expressed with the factor in samples of this tissue

Co-expressed genes (300):
SMIM30, RBM18, OSTF1, RPF1, P2RX3, TTC32, SELENOF, RBMXL1, RP4-756H11.5, ZFAND6, BLOC1S5, PPIL4, ISCA1, TMEM14B, ING3, TMEM60, ACTR10, RBX1, NDUFA5, GABARAPL2, CCNH, SARNP, COQ10B, UBE2B, GCA,
ZDHHC6, UBE2W, POMP, RAB11A, PDCD10, THOC7, CLP1, PCMT1, EAF2, CAAP1, TM2D1, PHF5A, MAD2L1BP, UBE2A, CRIPT, MYCBP, CLECL1, BET1, C19orf38, PPP2R3C, TMEM70, PSMG2, SELENOT, C1D, SFT2D1,
CEP20, MRPL50, KYAT3, SFR1, RP2, AMZ2P1, TXNL1, CRBN, RNF138, EMC3, EIF1B, CHMP5, EVI2A, TMEM50A, MED31, NAA20, GET1, EIF4E, BCAS2, SDHAF2, RPL5P28, ATG5, PPP6C, JKAMP, RP11-351O1.3,
ANKRD49, MOB4, GOLGA7, SKP1, S100Z, DCK, THAP1, RPL5P9, KIAA1586, STMP1, CEP57L1, CD300C, NDUFAF4, GMFG, H3-3A, PNPLA8, FBXO36, STEEP1, LYN, TBXAS1, PRXL2C, POLR1F, PARK7, TATDN3, DARS1,
RNF168, BRK1, C1orf52, DAZAP2, ASF1A, ITGB3BP, FAM204A, SS18L2, C9orf85, TVP23B, VDAC3, DCTN6, TMX1, GNG5, IMMP2L, RPL5P12, GTF2A2, ZFAND1, RP11-51L5.2, COPS8, ARL6IP5, COMMD7, LYPLAL1, RP11-1029M24.1, TRBV5-1,
PM20D1, CRYBA1, GLMN, ATP6V1D, GCLM, POLR2G, ATP5PB, MAGOHB, COMMD8, TPK1, FASTKD5, SNW1, NUP35, ABI1, FRG1, CAPZA2, RP13-228J13.5, ACTR6, SLC66A3, DYNLL1, EAPP, SSX2IP, SRSF8, SUMO1, TBPL1,
ZCCHC10, DYNLT3, WDR48, CRYZL1, SVIP, PCNP, MTND1P22, DIMT1, SMU1, ZNF644, NXT1, PFDN5, HMGB1, RP11-139K1.2, RPL5P5, HAT1, UTP11, RP11-20O24.4, IFT25, UXT, POC1B, HPRT1, DNTTIP2, SVBP, RP11-330H6.5,
PAK1IP1, RBM7, RP4-706A16.3, TUBA4A, TRMT10C, RWDD1, RP11-597G23.1, TMEM14C, OST4, TMEM242, MAP2K4P1, CXCR2, UBE2N, RPL5P21, SAV1, GON7, RP11-63K6.4, TMEM126B, DR1, CD86, CTD-2022H16.3, RP11-44F14.1, DAD1, UBE2V1P11, UBE2F,
GIMAP2, MNDA, ATP6AP2, ASB8, CMC2, ATP5F1E, SH3BGRL3, CLEC4A, CARD19, UBE2V2, NXT2, TMEM154, TRAPPC2B, DCLRE1CP1, ARV1, PIGF, NDUFA6, SSBP1, HARBI1, DNASE2B, SWI5, TBXA2R, TM2D2, POLR3F, KBTBD3,
RP11-700P18.2, SKA2, CHIC2, ARPC5, QTMAN, RPL5P3, ZCCHC17, SPDYC, CARD16, UIMC1, BCL10, GTPBP8, GLYATL2, KRT18P50, TANK, ATF4P3, ZMYM5, DUSP11, GGTA1P, RP11-147K6.1, EIF4BP4, RD3L, C11orf58, OR4F8P, KRCC1,
AC079325.6, ZNF367, SAP18, GTF2H5, ESX1, BLZF1, BCAS2P1, TALDO1, EXOSC8, PLGRKT, YPEL5, SMNDC1, SNAP23, TMA7, SLC25A17, NMI, UQCRH, RAB5A, CDKN2AIP, RAP2B, POLR2K, STXBP3, PSMA1, C1orf50, STARD3NL,
ATP6V1G1, DRAM2, RPL5P27, EEF1E1, RP11-146F11.2, RPAP3, RPL3P13, AK6, AC079325.5, PIGK, C14orf119, RP5-1052I5.2, TPT1P6, UBAC2, STX7, SLA2, HDIP1, ZSWIM7, KGD4, TAF5, SERPINB1, VAMP4, PSMD6, LDHAL6DP, TSG101
